intracellular membrane-bounded organelle (part 1 of 2)
Homo sapiens, Harmonizome dataset GO Cellular Component Annotations 2025

Organized structure of distinctive morphology and function, bounded by a single or double lipid bilayer membrane and occurring within the cell. Includes the nucleus, mitochondria, plastids, vacuoles, and vesicles. Excludes the plasma membrane. (Gene Ontology, GO_0043231)

Link: http://amigo.geneontology.org/amigo/term/GO:0043231
Set type: cellular component
Association: gene-cellular component associations from curated gene annotations
Measurement: association by literature curation

Genes (5598):
LRIG3, KHDC3L, TRAPPC12, TAF4, MAPK3, POU3F3, BEND2, SLC4A1AP, CTNS, TRA2A, ZNF823, CREBBP, SPAST, CACTIN, CALM1, BLMH, CFAP45, BPNT1, RNF113A, ZNF70, ZFPL1, CDY2A, TP53, CUL1, SETDB1,
CHMP4B, CPEB1, RPL36AL, PIK3CB, YBX3, LTA4H, DNPEP, KRT6A, CFAP74, PTBP3, CUL4A, LMO3, CUL4B, TIPIN, MIER2, SAYSD1, GLUL, ZNF208, STK35, PPM1N, XAB2, GTF2H3, ARPC5, USP17L17, MAPK12,
TWIST2, AFTPH, HFM1, ELF4, PDGFRB, SLC49A4, TXNL4A, DDX1, ZBTB10, RBBP8, HSPA1B, IER2, GFI1B, FABP4, ANAPC11, ZNF227, MYCT1, INKA1, MUSK, CCKBR, IPO4, ZNF653, TP73, ID2, RASSF1,
ZNF584, PSPC1, PDS5A, FGF11, CREM, PKIB, ZNF706, BTG2, LHX3, GPATCH2L, PPP4C, MICAL3, CCDC93, POLR2K, FOS, EMP2, RAET1G, MORC2, DHX9, PTPN23, TULP3, OGDH, ZNF354A, GTF3A, TRIB3,
C9orf78, H2BC14, NF2, OMP, ZNF675, TJP3, SPNS1, SERINC5, RPL10L, STX16, UBE2D1, NOP53, BRIP1, NOSIP, BAX, LRRK2, ZNF181, METTL22, BTK, CDAN1, PPARGC1A, ATXN1L, RPS6KB1, SUDS3, EHF,
USP15, SCGN, ZKSCAN3, NFYB, EXOSC4, HEPACAM2, LOC112694756, ZMIZ1, SEPSECS, ZNF749, LIN54, TRMT6, CIMIP2C, HOXB9, MBNL1, ARL4C, UBXN7, BCL9L, UCHL5, MT1B, HSPA1L, DMTF1, PITX3, NGLY1, RXRB,
CHIC2, NXF1, CDYL2, PADI3, ISG20, NSMCE3, HNRNPM, FOXC1, TFAP2E, MDM4, PSMA8, TOX2, ZCWPW1, HMGN1, INPP5K, ETV3, GCH1, NCOA7, RGCC, SLC52A3, PELP1, ZNF827, HOXB1, UBE2H, LIPF,
CEP162, SMYD4, ZBTB40, SOX30, PKDREJ, ZBTB1, GLI1, ZNF76, TCEA3, FAM120B, UBE2W, MED21, EEF1G, ZNF74, BUB1B-PAK6, NEUROD1, ENC1, LAMP3, SNRPA1, KDM5A, DDX23, GTF2IRD1, GM2A, CENPN, MRAP,
H2AC1, INSM2, SRP14, PIN4, FAM209A, EVA1A, URI1, PHF13, FAAP24, TNIK, RNF13, ZBTB6, APOBEC3F, DNMT3A, PARP10, POLA1, CBX8, TRMT1L, RDH10, HOPX, RAB11FIP1, B3GAT3, RREB1, STAT2, GDAP1,
ZC3HAV1, HSF1, LOC102724652, ZFP92, OAZ3, ZNF652, ORC3, RAD21L1, ATAD2, CHCHD2, LSM5, PCIF1, HNRNPK, MED12, WDR5, KCNH8, NKX1-1, CENPT, SCML1, GOLGA8J, HOXA6, CYREN, RILPL2, FYCO1, ZFP41,
BUB1, MT1F, POU2F2, ZNF251, EIF3G, HNRNPLL, SFMBT2, RNF144A, CYLC1, MAF, FLG, BORA, CYP1A2, H4C7, CITED1, PKN2, RABEP1, ZNF44, ETV5, MYLK2, CYB5A, AKAP9, ZNF200, PSMA6, FAM209B,
SAGE1, PSMA5, CELF1, ADIG, KDM4D, LARP6, FAM47E-STBD1, ZFP69, PPEF2, RFWD3, THAP1, PIAS1, TERT, HPS6, PCNA, GON7, LBX2, PTK6, RAB7A, ZGRF1, GTF2H2, SMARCB1, ATG12, RPS3A, GDF15,
LETMD1, FBXO45, TNXB, GARIN4, ZFTRAF1, C9orf72, CLCN7, ANXA3, WWC1, HTATSF1, SRY, CILK1, KAT2B, GCHFR, DUX1, EGFL7, SPOP, IQSEC1, CLIP2, FHL2, USP17L13, PADI6, CCNY, KIF7, DDX39B,
YAF2, ZNF728, CDPF1, GLRA3, SBNO2, TOP3A, ESPL1, RGS14, WDFY1, ZNF329, POGK, MTMR2, OVOL2, BRD9, ZNF777, SAV1, SETD1B, LOC102724560, TRIP6, PURB, DDB1, CCNF, ZNF534, NR0B2, TSR2,
GCAT, ZNF367, MBD4, TAF4B, INTS6, RPS9, ZNF385D, ISOC2, INPPL1, JDP2, COPS9, KLF5, CIRSR, PRDM9, SERGEF, ZCWPW2, RASSF3, MED22, MT1G, CHID1, CSTB, XPO4, ZNF558, CASP3, PIK3C2B,
EIF5AL1, TFE3, ZNF12, AP5Z1, ATF7IP2, NAP1L2, L1TD1, SRARP, PRKDC, CDC25C, THEMIS, HOXC6, RUFY1, ZNF461, RORB, VDAC2, YIPF4, KIF18B, CMAS, TFRC, UBE2L6, CDK5R1, DUSP4, PRR11, SNRK,
SLC26A11, ZPR1, MSX2, TBPL2, HSPB3, FAN1, NEXMIF, MEX3D, FOXC2, EHD4, BLVRB, HAT1, NACC2, SMG1, SSX2, CCDC124, MEF2D, SCAF4, HNRNPA0, SQSTM1, EN1, CKAP2, USB1, GK, EP300,
IGF2BP2, OAZ2, CSRP1, MBD3L2B, NONO, TTBK2, ZNF860, GADD45B, ADAP1, GRHL1, URM1, WAS, MTA2, DNASE1, INTS15, POU2AF2, GAPDH, RUMY4, DEPDC1, SPACDR, HMG20A, FLII, SLC30A2, DGKQ, UBE2NL,
KANSL3, USP13, NUP35, NUFIP1, DHRS2, ATP2B3, RUVBL1, RIMBP3C, NHLRC1, NSFL1C, CENPL, GLI3, TMA16, PARG, SYK, PERM1, GTF2E1, SP7, THOC6, EEF1AKMT2, CASZ1, ILF2, MAPK10, USP25, CYLC2,
EEF2, PDS5B, NANOG, G2E3, TAF1, ZNF7, EML3, ZC3HC1, RNF125, YIF1B, TSPAN15, CAVIN1, PPIH, PIAS2, ODF2, TRAF6, DLX3, DUX4, PSMB11, DPPA3, LONP1, POLG2, ZNHIT1, HOXA10, MLH1,
ZSCAN26, SHROOM4, ADGRA2, ZNF341, RELA, ZNF300, PRKCD, KLHL12, HEXIM1, CYB5B, ZNF555, INTS11, AIPL1, MCM3AP, DHX15, ZC3H14, ZNF281, ZNF793, POU4F1, DDX46, BAG1, GBP4, ERBB4, NT5C1B-RDH14, GLRX2,
RRP12, RBX1, ADRA1B, REST, PIAS4, ZNF385C, ZNF609, VCP, MAFB, F8A1, TMEM208, SERPINB9, LMNB1, ZFP28, GADD45A, HEATR5B, JRK, NKX2-6, PSMB1, SLC35H1, DHX38, SCAF1, CDX4, IFI30, ATE1,
UBXN2B, MACROH2A2, CENPA, POP7, LHX6, PTGIS, VCX, SPIB, YIPF3, ZNF317, RING1, NFE2L3, RBM47, STAT3, POLE4, COMT, IKZF3, CDCA7, MYBBP1A, HSPB6, ZNF709, APPBP2, EDA, HDAC11, CCNJ,
GPATCH3, CELF4, ITGB1BP1, SMARCD2, HIRIP3, NRL, CYP2S1, ATP5F1B, CREB3L1, PRKAA1, EHMT1, WDR70, KMT2D, NECAB3, MAPKAP1, TRIM32, SNW1, NUDT5, RANBP9, ADRA2B, H2BC3, LAMA5, UPF1, CRYGC, ZNF546,
STRBP, METTL5, SYBU, ANO10, THEMIS2, PSMA1, ZNF782, UBE2E3, S1PR1, EIF1AD, CLIC2, ZNF229, ID3, PARK7, RBPMS, ETF1, LHPP, TRIAP1, DDX49, TUBG1, PRDM11, RBMY1B, ZPBP, VIRMA, MED11,
RANBP6, SMIM29, DTNB, MIS18A, CEBPD, RFX2, RNASEH1, WDR62, WEE1, SPRYD4, DGKZ, MMS19, CARM1, MKNK1, ATP6V1B2, IRF8, PRRX1, HTRA2, TFDP3, GINS4, USP17L11, WNT2B, PRKCB, MT2A, CDKL4,
CPSF7, HIC1, FTH1, MAGEB18, CPHXL2, MAP3K14, NIT1, POLR3A, TLX1, MPO, USP46, RNF111, LSM7, SIAH1, PROX2, CNOT8, CPSF6, GSX1, CHAMP1, MSX1, CAND2, ZC3H8, SMIM45, PPEF1, RERG,
NFILZ, BOLA2B, ZNF91, PHC1, INTS7, BTBD18, SDR16C5, DLX1, GTF2IRD2B, FOXK1, PPM1F, USP17L21, KDM8, CGGBP1, SRF, ELL3, RAD50, IRX5, DPAGT1, NMRK2, STAG2, PCBP1, POLA2, HNRNPCL1, SUMO1,
ITPA, ZNF169, SETBP1, ZNF346, CDX2, ZNF611, CES2, ALX1, CDIP1, IER5, PRKAG2, ZNG1C, ARRB1, CRYGD, HLA-DMB, CRBN, HIKESHI, ADIRF, UBP1, IRAK3, TAL1, ASAH1, SAMD11, PSMA3, RNF168,
ZBTB16, LHX5, TNFAIP3, BMAL2, DDX56, RARG, BABAM2, CLIP4, DDX47, AMMECR1L, SOBP, PKM, PSMD4, DPEP3, UBE3D, BMAL1, ATAD2B, TIPARP, GRHL2, ATAD5, NCAPH2, ZNF254, IFI16, EGLN2, ZNF830,
GTF2A2, CAV3, ANAPC7, FAM110A, ACR, XPO1, ZNF790, ASPM, KLF11, AAAS, CREB3L3, ZNF774, S100A13, CDKN2C, NCAPG, PMS2, FOXE1, C1QBP, AMMECR1, SHLD2, NOTCH1, UTF1, TAF2, TET1, ZNF791,
MARCHF3, ZNG1A, BRD8, HNRNPCL4, DPF3, BCCIP, PSMB8, SCAF8, BHLHE41, SVEP1, ZIC1, MX2, ZNF236, SERF2, RUMY3, ZNF892, SCAMP2, ZNF34, AGAP2, ACSS2, CEP350, KIFC1, SALL2, MCRS1, AFG2B,
GTF2H4, NPEPL1, PAXIP1, TFAP2A, ARPC1A, ELK4, NACC1, CRX, ZNF570, CDIN1, C2CD4A, KAT7, SF3A1, TUBB4B, SCAMP3, FHL5, H2AL3, H2AC21, SDR9C7, LPIN1, KANK1, CBFA2T3, TMED10, ACTR8, GINS2,
PRODH, CNBP, APOBEC3C, IPO5, BARX1, RBMX, PHF3, CIP2A, ZNF470, MITF, TRMT61A, TOP3B, CEBPB, ZNF705G, SKP1, ZNF568, PPP1CB, HYLS1, POLDIP3, PPM1G, TRAPPC2, PNKP, DYRK2, EWSR1, UBAP2,
FBXO43, FBXO25, GLRX3, NAA30, MYH10, PEX14, RGS4, SMC3, KSR1, DROSHA, RNF187, GOLT1A, APBB2, APOBEC3H, TENT5B, DHX30, FBP1, PSMD11, DBF4B, HOXA7, ESR2, BRAT1, DPPA2, NEIL1, MEIOC,
POLK, ATG9A, DUS1L, FAM220A, TFPT, SOX18, PABPC1L, NCOA2, ANKK1, HLTF, ZMYM3, CHCHD10, DPCD, SCML2, PDIA3, MYH9, SPOPL, PPIG, HNRNPF, RACGAP1, ATOH8, SSX5, HDAC8, COMMD5, JAK2,
PTPN6, PDGFRA, ZNF548, ZNF572, RNF146, SH2D3C, ZNF419, SMAD4, USP17L3, PRKRA, HOXD1, MAGEB6, CDC45, SERTM2, FOSL2, STX2, ISG20L2, VCX3A, DTNBP1, PANK2, ETV2, CEBPZ, SUB1, CDKL3, TFAM,
UBE2V1, TAF6, GTF2A1, PPP6R2, ZNF566, DDX20, PCDHB11, PIBF1, APCS, MAFK, H2AZ2, RAD54L, ZBTB18, RAB11FIP3, RBP1, PRMT9, REXO5, RAB5B, CRY1, ZYX, UBOX5, COG7, OSR1, CLK3, RPL27,
TBX1, RBAK-RBAKDN, SAP30, SETD6, ZNF417, MSH2, ZBTB8B, OVGP1, PSMA7, FTMT, ZNF639, HSPA2, CENPH, SGK1, TBX4, EYA1, MFAP3L, LANCL2, KAT6B, MAGEA11, METTL3, RCAN2, SPINT2, SSX4, PSMG1,
H1-5, PLRG1, RIT2, NVL, SHOX2, NKAP, APOBEC2, RNF7, SENP7, ZNF571, PHF14, MASTL, ZNG1E, AKAP17A, DNASE1L2, NXN, CCNE2, CTCF, SLC7A14, ARHGAP19, RBFOX2, RAD23B, IP6K3, CYP3A5, DRAP1,
PDCD2, FOXO4, MYSM1, OTUD7B, BIRC2, AGK, TRIM41, H2AB1, ZNF746, ARID5A, NLRP2, FSTL3, MIDN, WWTR1, DEAF1, MT3, RABL6, DUSP9, ZNF530, NR1H2, FABP7, SNRPD2, TUBB3, SPI1, RPL18,
HNRNPCL3, SNRPE, MDH2, INTS5, PFDN4, SLC25A37, ZSCAN2, NDN, CEP290, ZNF600, STEEP1, PRR19, IER3, FAU, RNF6, BRD7, HOXA3, SERTAD1, DNM1L, FBXW11, CPEB3, MAPK9, MYO6, CALCOCO1, PRKCE,
CORO1A, SLC5A5, BARX2, CUL5, LGALS3, RD3, DNAJA3, NIPBL, DAND5, HES5, ZNF471, AP1B1, PPP2R1B, CDKN1B, CSNK2A2, COQ7, BTG4, PCSK2, ZNF585B, DLX4, CDK2, DUSP11, ZNF804A, ABHD14B, CRTC2,
GIMAP4, AEN, DCAF6, ANGEL1, GLIS1, WWOX, AIF1, JUND, RPL7, TBX3, POLR2G, CACYBP, FAM50A, LSM8, OAS1, KHDRBS1, SERPINA3, SEC24D, MCM6, NDUFA9, GJB3, ALS2, GABARAP, PTPN11, KPNA1,
KIAA0319, ATP23, HELLS, DND1, ATOH7, RBBP7, ZFP62, TPR, SNX5, TSNAX, SMARCD3, SRP54, H1-4, RBM14-RBM4, USP29, ROPN1L, EIF4E, CSTF2T, RSL1D1, ZNF260, PKP3, CBY1, PAGR1, CEP164, ZNF615,
ZNF385A, PPM1B, TMEM9, UPRT, MED7, AGO4, MAGOHB, RMP64, STK36, OSER1, IKZF5, TCL1A, MT1M, BCORL1, CYP2C9, ZFPM2, ZNF787, ARMC12, ACRBP, TAF5L, TRIP10, ALOX12B, WBP11, TCEA2, SF3A2,
INTU, DACH2, ZNF717, CENPM, CRLF3, ZNF441, EPHX3, PRP4K, GOLGA8B, TOP2B, ASCC1, TMEM91, PACRG, TARBP2, EPN2, USP17L10, ZNF775, INTS2, ZNF573, PALB2, DGKB, UBE2Q1, DXO, INPP5F, SP140L,
GLYAT, OTX2, DNAJC8, MAPK14, FPGT-TNNI3K, TFDP2, APP, PPP2R5B, LDHAL6B, ZNF577, NMD3, LLGL2, MAEA, KPNA6, ZNF189, FAM111A, THRAP3, ITK, C2CD2, GEMIN5, TBL1X, SAP30L, S100A11, BRPF3, HELT,
SUPT16H, VPS35, MTUS2, ZNF610, TBP, UBAP1, TOX3, LDHD, MACROD2, SKIC3, PRKAB2, TGIF2, HNRNPA1, NKX2-1, POLR2C, MPC2, SGMS1, ZNF326, ZNF8, ESCO1, IST1, KATNB1, YY1, NBR1, H2BC12L,
DDX41, NAA15, PLSCR2, RPS27L, PSMB5, QTMAN, KCTD1, LIMK2, REXO2, MORC3, IRS1, MVB12B, MAGEE2, HOXB2, SMAD1, GOLGA8H, HNRNPUL2, SPPL3, LTV1, RBBP5, ZNF554, BRCC3, ERCC6L2, VEZF1, MED26,
BRAF, COL4A3, RBM4, NPLOC4, CUTC, LMO2, ZNF773, TFDP1, SOX5, ZNF768, SEC14L2, FOXN2, ZNF112, RDH16, ALX4, USP17L19, NR6A1, RPS18, PSMB9, STK4, TADA2A, DNASE1L3, UTP18, ASCL1, NPAP1,
EVX1, ABCD3, MED28, SERPINA5, RRAGB, E2F5, ZNF488, PLAGL2, DMWD, ZNF696, GLB1, ZNF81, FOXR2, HYPK, KIAA1614, HPGDS, ITCH, H2AC25, SLC18A2, CCDC92, FLG2, MED27, MAB21L2, ZNF597, MUSTN1,
ANAPC5, RUNX1, ACADM, PFDN2, HMGB1, RPL13A, PARP1, CHD7, MBD6, PSMB2, ARID3C, RPGRIP1, CRABP2, CCDC69, ZNF879, RBPMS2, H1-8, PCBP2, TMEM38B, STC1, TOPORS, MYF6, CLCN3, SNX17, UBL5,
SH3BP1, FUBP1, KRT1, CTSE, KLF10, ZFC3H1, KHDRBS3, PTPN14, ETV7, CYP2C19, USP24, OSR2, H2BC4, SYNDIG1L, PTPN12, MEPCE, ERH, TCF20, DZIP1, MAML3, USP17L18, EIF1, UXT, RNF4, USP17L20,
TMEM165, CCNT1, USP17L5, NMRAL1, MYRFL, RGS22, PPM1E, WDR4, TRIM27, ECSCR, TFAP2C, TEF, TCIM, RFX7, CENPS-CORT, CREB3L4, TRIP12, GZMB, STARD9, LDB2, PWP1, TEKT5, DLGAP5, CDK4, ZNF286A,
RARS1, ITGB3, DHRS9, TP53RK, RLF, NLRP1, MT1X, BATF2, KDELR2, H1-7, RBM15B, H3-5, RARB, LDHC, RNF14, RPS25, ACP3, ZNF17, SCARB1, PEX2, USP30, ZNF22, MAGEB5, HLF, GCFC2,
DUSP29, XRCC6, HDGFL3, ZIC4, MAML2, DNAJC6, ZNF445, MAPK4, IL15RA, LOC390937, MCL1, HORMAD1, LAGE3, IMPDH1, KDM6B, HES7, RALY, NF1, SWI5, METTL13, TOX4, ERICH6, SYNPO2, RAPGEF5, BYSL,
ZNF410, UBE2Z, CSNK1D, PALD1, KIF20A, FOXO1, HUWE1, UBE2N, FXR1, HINT1, TES, SPSB3, RFX6, NEK3, L3MBTL3, FLCN, RAB11FIP4, NISCH, ZNF780B, NAA38, LDLRAD4, CSNK1G1, TSPY9, MLF1, NLRC3,
MKRN2, NLRP3, NSMF, ZBED4, ZC4H2, CSRNP3, FAM120A, VPS26C, CWC22, SSBP2, ZNF226, LOC102724023, ECI2, TTI1, TAF6L, CCDC169-SOHLH2, ZNF711, CDCA4, ZNF146, KDM7A, ZNF578, NOTCH4, KMT5B, PIK3C2A, MAPK6,
TFG, PKN1, AATF, USP9Y, ABCA8, ZMYND11, RNASE7, FTO, KANSL1, ZNF135, SPDYA, TMCO2, SNX8, GARIN3, ZNF467, ZNF517, PRDX4, ARID4A, ONECUT3, CHEK2, GZMA, NOP16, PTPN2, NKX2-5, SOX17,
KLRG1, MAGEC3, CT45A1, TUBB4A, H2AC19, BORCS5, KPNB1, KDM5D, H2AC20, FAM170A, MESP1, MAGEC2, CBX3, FOXN3, CDK15, CLIC3, BCL2L12, UBE2B, TLE2, DAZ1, SNX1, DYNLL1, CXXC5, MSI2, HMGN5,
TBL1Y, NDRG1, PHF24, GOLGA8O, CIART, TBX20, NR5A1, TMSB4X, TOPBP1, RSBN1L, TEKT4, ZNF844, ABRAXAS2, MED30, GBP2, LHX2, DCXR, PAF1, AP1M1, MGA, ZNF623, AGO2, ESRRA, MT1HL1, QRICH1,
VAMP7, SIAH2, ZNF333, NCOR2, ANKRA2, CS, TPT1, HCK, ZHX3, APOBEC3D, RIDA, PPM1M, WDR76, SFRP4, OGT, ZNF99, SLC9A7, PSMB3, GATA6, RPAP2, EEF1D, CYGB, PPP6R1, RHNO1, HLA-DMA,
CEBPA, SLC2A13, PADI4, LRPPRC, NEIL2, KPNA7, MYRF, IL33, MIER3, SSX7, ZNF320, HSD17B2, NMI, CDKN2A, CENPV, AKNA, CDK12, AHNAK, AP3S2, NEUROG2, ZNF132, TAFA2, PPM1H, B3GAT1, PKP2,
NUFIP2, AKAP3, CRAMP1, NCAPG2, COPRS, MIER1, POLE3, RALGAPA1, PRDM1, CSTF3, TNPO2, SENP1, DSN1, EID2, EZH1, GSC2, DCPS, AMDHD2, TUBG2, SPANXD, HAND1, RNASEH2A, MED17, TESMIN, FIGNL1,
NLK, FBXO3, APEX1, PTGES2, NEUROG3, CARD8, ZNF816, H2BC15, FERMT2, HOXB8, GSC, HSP90AA1, VAMP3, STIP1, ERO1A, HEMK2, PIP4K2C, TRIM24, CIPC, ZNF283, PANK4, GATA1, CDT1, ZFP90, INTS1,
S100A1, MSANTD4, TCF15, SLTM, TIAL1, MAGEB2, NKX6-2, SHMT1, NLRP2B, ANAPC4, MEFV, VRK3, INCA1, SLC29A3, ZNF483, APOE, MAGEB4, CDK10, GPRC5A, PFKP, NSG1, PARN, ZCCHC8, MAGEA12, STARD3NL,
SPATA31F1, HSPA8, TPI1, HOXD10, ABCA6, UBA3, AGTPBP1, EXOSC7, PABPC5, PRDX1, FYRD1, SARNP, ZNF852, FAM9B, FANCA, TLX2, MAP2K1, SIX4, TNK2, ZNF354B, STN1, SNX14, LMBRD1, MT1E, LRRC41,
ARL14EP, ZNF79, HEXIM2, GON4L, CCNG1, MAP6D1, LEUTX, ADI1, IKBKG, MRTFB, SF3B5, ZNF418, ATXN7, DNMT3B, DGUOK, DPF2, ABCA2, TIA1, HOXB3, DAG1, VCX3B, XRRA1, LOC107987479, CRABP1, SNX25,
PPP2R1A, FOXK2, SF3B6, BUD31, PA2G4, MAGEA4, ZNF248, PDHA1, MYT1L, MANBA, WDR48, FIZ1, NSRP1, MCM9, SKOR1, FOXS1, UPF3B, HOXA2, MLIP, UBE2L3, TRIM69, MMP12, MTF2, RAD51AP1, ZNF28,
CST11, WDR33, ZBED2, MCRIP2, TLE1, RBM46, ALKBH6, PHF10, RFC3, COPS5, SLC35F6, P4HA2, SAAL1, INAVA, FIBP, VCPIP1, FUNDC2, SIRT6, NXT1, MBD3L2, POLR3H, CBX2, CAMTA2, EXOG, ACTR6,
ZNF563, ZNF527, ISY1-RAB43, TUBB, ZNF404, SLC11A2, HIF1AN, CDK2AP1, INCENP, USP22, NCOR1, TERF2, TTC3, ATP8A1, GGNBP2, GORASP1, RANBP2, LHX9, ATG2B, ANKRD27, UMPS, PDXK, RBP7, PRKAG1, RBBP4,
FBXO7, NCOA1, RCN3, ATOSB, STRN3, RUBCNL, FHOD1, ACTR2, AXIN2, BCAS2, CSNK2B, USP11, NFS1, NOTCH2, ZNF207, CDK2AP2, CARD19, L3MBTL4, PPP2R5A, CIRBP, SNRPC, CELF5, ELF5, PTTG2, EIF4ENIF1,
ATF3, ZNF57, ZNF654, BEX4, RFC4, SIN3A, SLC2A4RG, TBC1D5, YPEL5, EIF2AK2, BEND6, GATA5, SPDL1, SRRM1, SOX8, CAMK2A, PRDM12, FSD2, STUB1, NME2, MIS12, NAF1, ZNF587B, SYNE2, SF3B4,
H2AB2, BHLHE40, ARL2, MYOD1, ZNF778, USP7, CRTC1, MBD3L5, AREG, SRCAP, DUSP28, GNB1L, DPP7, RPL6, POLR2F, CCNG2, SUPT3H, DDX19A, KCNIP3, TNRC6A, UBN1, SOD1, BIRC3, KCTD19, IDH3B,
ZFP64, CXXC4, NOX4, ZNF443, C11orf24, SMAD9, DSCAM, ZNF85, JAK1, ZNF416, PRPF4, TELO2, FAM111B, ABHD17A, SASH3, RSF1, UBE2M, UBC, MXI1, STK17B, MLH3, POU5F1, CMKLR2, CEBPE, MYG1,
ZC3H10, AP1S1, TAF1B, PTPRN, FOSB, TTC4, ALPK3, ESRP1, ZNF606, MOB3C, GTF2F1, DCAF1, ZNF845, BLZF1, MCMDC2, LRIF1, ZNF502, HSPB1, CIB1, POLR1B, IL17RB, TUB, RTEL1, GATA2, TAF11,
BTBD8, ACIN1, KRT4, EXOSC6, TAF12, GPKOW, H2BC9, RFX5, CCNDBP1, MUS81, CMTR2, WDR59, PARM1, ISG15, NUPR1, ZBTB42, LTO1, RGS7BP, ARTN, PPM1A, GASK1A, RAB29, DUSP21, DNPH1, RCHY1,
CSRP3, GNL2, UBTF, FLNA, POLN, FABP1, RIPK3, SATB1, USP18, ZFYVE27, ELOF1, SETSIP, CLTC, MANF, AURKB, ARRDC4, VGLL2, AP2S1, SORBS2, ZFP3, GLRA2, ZNF420, RNF38, FFAR4, DENND6A,
TAF10, TNKS, TIGD3, HSP90B1, RABGAP1L, YY2, PWWP2A, TCEA1, STAT1, MEF2C, CEP131, VTA1, TCFL5, ADAMTSL3, RNF220, CRYBA1, GATAD2A, PAPSS1, ANXA7, NPAT, QKI, EIF5A2, MVP, MAFA, CREBRF,
ZNF629, INTS3, HNRNPAB, ZNF491, ACTL6A, PWWP3A, SLU7, GOLGA8R, STX12, ACADS, TTF1, MED29, POLR2D, ZFHX2, VAX1, RPS6, SLC25A10, GATAD2B, PTTG1, ZFP57, RECQL5, FASLG, ITFG2, RAD18, CDK18,
MITD1, LOC124905412, HNRNPH3, BRDT, RIOK2, TSLIG1, AKT1, SDR39U1, BOK, FEN1, USP28, SBNO1, PLK3, SPHK1, PDE2A, TET3, ZNF836, TDRP, ZNF503, KIF23, SUV39H1, CCN5, CENPW, DCUN1D1, NAA50,
ABCA10, NOC2L, DUXB, RIMBP2, PDE6D, SREBF2, GAMT, IRF6, COXFA4L3, PSMD2, TBCB, HINFP, THRB, PLSCR1, ZMAT2, KDM4C, ZNF462, MED16, SERPINA2, TRNT1, DIO3, CAPZA3, KIF22, AKAP8, PABPC4L,
PUS1, JARID2, HELB, STK38, RNF25, UPF3A, DSG1, ZNF83, MAGEA9, ADAM19, GABPB1, LPIN3, TFEB, XRCC5, LHX1, ANP32B, TRPM6, ZNF596, IPMK, HNRNPL, FAM241A, DGAT2, ASB10, ZBTB5, BIRC6,
STAP1, ESX1, P3H2, CYP2C18, HES2, RAI2, JMJD6, SNRPG, CITED2, SLC7A5, LAMTOR4, PAPOLG, IDI2, SIX6, RRAGA, STAT6, GPATCH1, CBX1, FOXG1, ANP32A, HRNR, H3C13, SYNDIG1, VRK2, HERC2,
EXOSC1, DTWD2, KRT73, TFAP4, PPP1R16B, CASP14, KAT14, TNFAIP8L2-SCNM1, ZNF80, EGLN1, CYP2A13, LOXL2, UBE2L5, USP17L24, MYT1, TRIM68, CHTF18, SNX15, LENG8, DOK1, CMPK1, UBE2E2, NUDT19, PABPC3, MX1,
GAA, MSGN1, CREBL2, TGFB1I1, IDH3A, MLF2, REEP6, MDFIC2, CHD3, CTBP2, RHOXF1, NACA, EHMT2, ADD1, TUBA1C, TPPP, NEK2, TRIP13, RDH5, NUP37, MXD1, CDC7, RUNDC3A, ZNF493, TRAK1,
NTAN1, CDK8, ZNF565, ID1, LAMP2, DIAPH3, MAPKAPK2, SEPTIN2, SMAD3, FANCC, NME7, TOR1AIP1, BST2, ZNF415, CAMTA1, ZFP36, TDP1, CCDC82, DDIT3, YBEY, RNPS1, ZNF552, EDF1, VPS37A, MYOCD,
GGA1, UBN2, HOXA9, GAPT, LPXN, SNRNP35, FOLR2, MSL2, DCP1B, SMC1B, ZIM3, FAM50B, ARPC2, MEIG1, CCNT2, CTDP1, PIERCE1, PYCARD, AASS, APOBEC1, CADPS2, TASL, SYF2, ZSCAN10, NEDD8,
POLR3GL, PPP1R13L, PKIA, ZNF513, TENM2, EIF4A1, ABCA4, WNK1, NR0B1, ZNF701, GTPBP4, DHX8, DMRT2, HEY1, DFFA, FANCD2, NSD3, PINK1, NEUROD6, GFI1, TBX19, DPH3, WDR37, ELF3, RTRAF,
SF3B1, CC2D1A, GMNC, CCND3, HDAC1, COLEC12, AK8, MAGI2, HDGFL2, OTUB2, USP26, LBR, PIP4K2B, ARRB2, SENP5, ARID3B, YTHDC1, KRT13, RGS10, AKAP8L, DDB2, SET, SGTA, GLI2, YARS1,
DNAJB2, UBE4B, SRRM4, PIK3R4, FUS, ALDH3A2, TSPY10, DMAP1, YEATS4, EGR2, LSM1, MYH15, BPY2, ERCC8, PROX1, ORC6, IZUMO4, MTA1, FBL, FBF1, PMEPA1, NLRP5, PPP2R3B, DAPK2, MPZ,
EAF1, SCYL1, PLSCR3, ZNF37A, ZNF496, ZGLP1, VPS25, DHCR24, ASPSCR1, SACS, ZNF543, PRDX3, CDK5RAP3, CGRRF1, DNAJC9, AGER, TNPO1, CENPX, HNRNPU, PPARGC1B, CDK16, ERI1, DGCR8, ZNF439, BDH1,
PHF2, WTIP, MSH3, PSMC1, TRIB2, CIMIP2A, LBHD1, DSG2, MT4, LYZL4, IRX4, LDOC1, SCAND1, PHF8, PLIN5, PTGS2, FOXO3B, CSNK1E, DCAF7, PSMD8, FOXJ1, WHR1, SORBS3, ZBTB7A, TAF5,
NR1H4, FNDC3A, CCDC66, SNAPC2, ANHX, MOK, PPAN-P2RY11, AK9, SWAP70, LRWD1, KIF18A, GLIS3, KRT14, ALKBH8, NR1D1, PPCS, ZNF677, DRC4, CIZ1, MKX, ARHGEF5, NABP1, GOLGA2, ZNF154, PRMT7,
FAM53C, ATP6V0A1, HIC2, SALL4, MED9, CENPK, SCX, DUSP12, FRAT2, PHF11, TSPO, SNX16, PRKCA, NEK6, XRCC1, ANXA4, DUSP18, ZNF516, LIMK1, GOLGA6C, GOLGA8T, CDCA5, PIWIL4, EAPP, LOXL3,
SUZ12, ZBTB14, PAWR, DTYMK, FOXP3, NOCT, RPLP0, SIX2, JPT1, ARID4B, GRIK1, CTNNA1, NAA10, RNF40, VPS4B, RECQL4, KNTC1, DGKD, HSBP1, ZNRF1, GOLGB1, PRPF18, NFKB2, SEMG1, NIF3L1,
STAT5B, MINDY4, TCEAL1, ASCC3, NUDT16L1, SNX27, HIVEP1, ZNF649, ZNF805, GOLGA8N, HOXB6, ATF4, ACAD9, CPSF4, EEF1A1, PAPSS2, TSC2, CDKN3, ZNF786, HNRNPH2, EXOSC3, CDC25B, SIRT7, TRIM8, ZNF507,
MRPL40, RPS15, ALAD, MAPT, MYCN, EPC1, PPIL2, ZNF30, COPS3, P3H4, ZNF107, HLA-DPA1, HSD17B3, IRAK4, DCUN1D2, APLF, FOXA1, FANK1, BACH2, SYCP2, PHF23, E2F1, UBE2I, INTS9, USP17L15,
NAA16, E2F3, TEX19, PHC3, SMARCC1, TMPO, S100A8, L3MBTL2, SOX3, CYP2C8, PSMA4, DDX4, ZC3H6, GPX4, DYRK4, METTL21C, SLC25A31, PMS1, HID1, INTS8, SAMHD1, CDC27, NLRC4, PCID2, EEIG1,
ZC3H12B, PRAME, GPATCH2, RAD23A, MUTYH, MKNK2, TRMT112, ZNF850, MLKL, IL37, KDELR1, CCAR1, FOXL2, CHPT1, CCNB2, ZNF627, BTN3A3, ZNF625, CYP2A7, SENP3, CSRNP2, HSPA5, GABPB2, PSMD13, ABHD5,
STAMBP, HES6, MAPKAPK3, DYNLL2, INO80D, RAD9A, XRCC3, TAF3, SETD7, HSPB9, KDM5C, RTCA, KRT15, ZFHX4, MRPL13, PARD6B, RMI2, TDG, PER3, TIGD1, RBBP6, CRHBP, ZNF644, NKX2-4, JMJD7,
CSRNP1, SMAD5, SORCS2, AGXT, TADA1, PCGF1, RELB, RIC3, TADA2B, NCBP3, SOX12, SPPL2A, CYB5R2, RUMY1, BAAT, HSD17B4, IRF1, CDADC1, IRF9, SRPK2, DUSP3, UNC13D, USP32, RIMBP3B, VHL,
YWHAG, SLC16A1, RGS12, CELF6, PPIC, GPLD1, AGO1, TRIB1, LRIG1, ZNF674, HMGA2, RPS7, PBX2, TSPY8, ITSN2, TSC22D1, TEPSIN, NEK11, IFITM5, DEPP1, GOLGA8A, SLC35B1, DNAJC2, SMAD7, TUBA1A,
N4BP1, JUN, CYP7A1, NOL9, PICALM, ESR1, HSPA13, ZHX1, ZNF174, NEIL3, EIF5B, GADD45G, AARSD1, FMN1, KAT8, TGM2, TCF7L2, MORC4, ZNF620, OVCA2, TCERG1, CARNMT1, AZIN2, H3C7, AFF3,
PTEN, IRAK1, CERS1, TENM4, ING5, AIFM1, SLFN14, EIF2S3, REL, RC3H2, NSMCE1, SPDEF, SLC16A10, ACTR5, PHLDA1, SLC25A5, CCNE1, FABP5, UBE4A, POTEF, CUL3, CDK9, LYAR, SRRD, JADE1,
CASP2, ARID1A, WIZ, RNASE1, PUS10, BBX, NTAQ1, CCNA1, MNDA, BCL11B, PACSIN2, MAPK7, MYEF2, YIF1A, JRKL, ZNF789, DDIAS, STOX2, HTATIP2, ZNF71, CDC25A, CTSA, RANBP3, LBX1, ZNF630,
SLC2A14, CDK19, ZNF350, PXK, SNRNP70, ZNF705B, MSH6, TRIM33, ZNF641, GBX1, WARS1, HOXB5, RAB22A, TFCP2, RPS4Y1, ACOX2, CCDC85B, MLLT10, S100A4, ZNF442, CREB1, CASP8AP2, SRSF7, NR4A2, ANKRD2,
ZNF792, TRRAP, MAF1, MICAL2, PTP4A3, FEV, ZNF595, LOC122539214, IPPK, SPRTN, AXL, RBPJ, FEM1B, DENND1A, MGST3, DIP2B, TNNI2, SFR1, DENND1B, XPC, TP63, APOBEC3A_B, ZNF665, NOVA1, FLOT2,
KLK1, PLAAT1, BRD4, GOLGA8Q, ZFPM1, ATF6, LACC1, MAPK11, ZNF614, MAGEB1, RGS3, LDHA, BNIP2, CHD4, MSL1, MEF2B, GOLGA6D, ZNF599, EID3, SMTNL1, ZNF334, ZNF608, NAP1L4, PEBP1, SPANXB1,
BASP1, CSNK1G2, INKA2, CTSS, TTF2, MARCHF7, UNG, BET1, CENPF, CYP2A6, POU1F1, ZNF672, ABCB9, BCL11A, DDX3X, KRT9, FRA10AC1, GABARAPL1, PGR, GTPBP3, CCNH, MAGEB3, PRPF8, SIRT3, THAP7,
PRM2, H2BC1, RABEPK, MCM5, KHDRBS2, VPS37C, CHD6, SMIM44, SLC30A8, ARX, COPS2, CCAR2, TP53INP2, PCGF2, RIPPLY2, ZHX2, RPS6KA5, ABCA12, STRADA, ZNF681, ZNF177, CATIP, MCIDAS, TYRP1, GNPDA2
